Phenotype: Exercise-induced rhabdomyolysis
Species: Homo sapiens
Database: Human Phenotype Ontology gene annotations
Description: Rhabdomyolysis induced by exercise.
Identifier: HP:0009045
Synonyms: Rhabdomyolysis with exercise
Parent terms: is a Rhabdomyolysis

Genes with this phenotype in their diseases (8):
- LDHA (lactate dehydrogenase A): Glycogen storage disease due to lactate dehydrogenase M-subunit deficiency (ORPHA:284426, frequent)
- PYGM (glycogen phosphorylase, muscle associated): glycogen storage disease V (OMIM:232600)
- ALDOA (aldolase, fructose-bisphosphate A): Glycogen storage disease due to aldolase A deficiency (ORPHA:57, frequent)
- ACADVL (acyl-CoA dehydrogenase very long chain): Very long chain acyl-CoA dehydrogenase deficiency (ORPHA:26793, occasional); very long chain acyl-CoA dehydrogenase deficiency (OMIM:201475)
- RYR1 (ryanodine receptor 1): Malignant hyperthermia of anesthesia (ORPHA:423, occasional)
- ENO3 (enolase 3): Glycogen storage disease due to muscle beta-enolase deficiency (ORPHA:99849, very frequent)
- ATP2A2 (ATPase sarcoplasmic/endoplasmic reticulum Ca2+ transporting 2): Rhabdomyolysis 2 (OMIM:621236, 3/3)
- CACNA1S (calcium voltage-gated channel subunit alpha1 S): Malignant hyperthermia of anesthesia (ORPHA:423, occasional)
